Gene list: CWC22
Species: Homo sapiens
Database: Enrichr library BioPlex 2017
Set type: proteins that physically interact with the named protein or belong to its complex
Resource: http://bioplex.hms.harvard.edu/

Genes (20):
- CAMKV (CaM kinase like vesicle associated)
- CTDSP2 (CTD small phosphatase 2)
- DENND2D (DENN domain containing 2D)
- DOK4 (docking protein 4)
- EDA (ectodysplasin A)
- EPB41L2 (erythrocyte membrane protein band 4.1 like 2)
- EPB41L5 (erythrocyte membrane protein band 4.1 like 5)
- ERMAP (erythroblast membrane associated protein (Scianna blood group))
- FAM9A (family with sequence similarity 9 member A)
- FGF8 (fibroblast growth factor 8)
- FMR1NB (FMR1 neighbor)
- GPR183 (G protein-coupled receptor 183)
- MDK (midkine)
- NKAPD1 (NKAP domain containing 1)
- PES1 (pescadillo ribosomal biogenesis factor 1)
- PIP4K2A (phosphatidylinositol-5-phosphate 4-kinase type 2 alpha)
- PTGER3 (prostaglandin E receptor 3)
- SIGLECL1 (SIGLEC family like 1)
- SYT1 (synaptotagmin 1)
- VTI1B (vesicle transport through interaction with t-SNAREs 1B)
